Organism: Rattus norvegicus
Source: miEAA, miRWalk GO mature

microRNAs (3):
- rno-miR-145-5p
- rno-miR-25-3p
- rno-miR-92b-3p

microRNA set: GO0042554 superoxide anion generation
